Organism: Homo sapiens
Source: DoRothEA
Confidence scale: A (highest, curated) to E (lowest, predicted from motifs or co-expression)

Confidence A, negative mode of regulation (29):
- MRPS10 (mitochondrial ribosomal protein S10)
- RAVER1 (ribonucleoprotein, PTB binding 1)
- TTC17 (tetratricopeptide repeat domain 17)
- PBDC1 (polysaccharide biosynthesis domain containing 1)
- CEP43 (centrosomal protein 43)
- IFNB1 (interferon beta 1)
- LDLR (low density lipoprotein receptor)
- DNAJA3 (DnaJ heat shock protein family (Hsp40) member A3)
- HNRNPL (heterogeneous nuclear ribonucleoprotein L)
- FAS (Fas cell surface death receptor)
- SPNS1 (SPNS lysolipid transporter 1, lysophospholipid)
- CXCR4 (C-X-C motif chemokine receptor 4)
- FDPS (farnesyl diphosphate synthase)
- TNFRSF10B (TNF receptor superfamily member 10b)
- PPP2R1A (protein phosphatase 2 scaffold subunit Aalpha)
- MICU2 (mitochondrial calcium uptake 2)
- MKLN1 (muskelin 1)
- IRAK1 (interleukin 1 receptor associated kinase 1)
- EPAS1 (endothelial PAS domain protein 1)
- CREBBP (CREB binding lysine acetyltransferase)
- PSMD8 (proteasome 26S subunit, non-ATPase 8)
- MRPS18B (mitochondrial ribosomal protein S18B)
- SRP68 (signal recognition particle 68)
- SNX27 (sorting nexin 27)
- RPRD2 (regulation of nuclear pre-mRNA domain containing 2)
- AFG1L (AFG1 like ATPase)
- ATP13A1 (ATPase 13A1)
- RANBP10 (RAN binding protein 10)
- KAT6A (lysine acetyltransferase 6A)

Confidence A, positive mode of regulation (44):
ACTR5, ADA, APH1A, ATXN10, CCDC43, CDK5RAP2, CETP, COQ5, COQ9, CPSF2, CTCF, DEK, DLG1, DNAJB4, EGFR, EP300, ERBB2, HACD2, HCFC1, HSD3B2, HSF1, HSPA5, IL5, LSS, MANF,
MRPL46, MRPS24, MYC, NARS1, NOS2, NR3C1, OPRM1, PAK4, PRDM2, PTPA, RAB3GAP1, RNF26, RNF40, TOP3A, TP53, TP73, WDR82, ZNF175, ZNF615

Transcription factor: YY1 (YY1 transcription factor)
